# Osteosarcoma

Organism: Homo sapiens
Source: Harmonizome dataset DISEASES Text-mining Gene-Disease Association Evidence Scores 2025
Set type: disease
Association: gene-disease associations from automated text-mining of biomedical literature
Measurement: association by text-mining

A sarcoma originating in bone-forming cells, affecting the ends of long bones. It is the most common and most malignant of sarcomas of the bones, and occurs chiefly among 10- to 25-year-old youths. (From Stedman, 25th ed). A malignant mesenchymal tumor arising from the bone.|A usually aggressive malignant bone-forming mesenchymal tumor, predominantly affecting adolescents and young adults. It usually involves bones and less frequently extraosseous sites. It often involves the long bones (particularly distal femur, proximal tibia, and proximal humerus). Pain with or without a palpable mass is the most frequent clinical symptom. It may spread to other anatomic sites, particularly the lungs. (Experimental Factor Ontology, EFO_0000637)

Genes (1213):
TP53, MDM2, AKT1, RUNX2, EWSR1, CTNNB1, MYC, PIK3CA, PIK3CG, PIK3CD, PIK3CB, CCK, GAPDH, CDK4, CASP3, MTOR, BCL2, RECQL4, ANXA5, BGLAP, CCND1, ACTB, MMP9, CDH1, MMP2,
PTEN, TGFB1, STAT3, CD99, CDKN2A, TNFSF11, SATB2, ERBB2, CDH2, EGFR, OS9, IGF1R, PXDNL, PXDN, BAX, HIF1A, FOS, CD99L2, EZR, SP7, ATRX, CD274, PARP1, JUN, COPS3,
KIT, SNAI1, SRC, CD8A, SPP1, CASP9, SOX2, CD44, H3-3B, PCNA, BIRC5, USP6, CDK6, WWOX, FN1, CXCR4, BMP2, ATM, WRN, SPARC, ABCB1, ZEB1, EZH2, GSK3B, MAPK3,
MMUT, PROM1, BCL2L1, CD34, CDK2, IGF1, RB1, MPP2, MET, EGF, IBSP, FGF2, PAX3, H3-3A, CDKN1A, PDGFRB, NANOG, CCNB3, ALB, FRZB, IL6, NOTCH1, BRCA1, KDR, TNFRSF11B,
SNAI2, FOXO1, MYCN, SOX9, CASP8, SSX2, ESR1, TNF, LSAMP, PDGFRA, CD4, DLG2, MCL1, YAP1, TERT, CDK1, CYCS, KRAS, PTK2, CXCL12, CCNE1, GRM4, E2F1, RHOA, H3C12,
ROCK1, IGF2, TUG1, POU5F1, TWIST1, CCNA2, BECN1, COL1A1, CCNB1, PTH, NFKB1, TCHP, MDM4, HSP90AA1, CTLA4, CHEK1, WIF1, HEY1, DKK1, PECAM1, CCNL2, IFNG, SSX1, PIK3C3, H3-4,
H3-5, H3C13, NF2, CDH11, PTH1R, MYOG, BRCA2, AGO2, HSP90AB1, SDHC, PTHLH, FGFR1, ABCG2, IDH1, APEX1, BRAF, DAXX, ALPL, PTPRC, NF1, CHEK2, MATN3, MMP13, GLI1, ZNF395,
CD276, NTRK1, HAVCR2, MYOD1, HNF4A, CTSK, FOXM1, JAK2, RDX, CCN1, RPS6KB1, CCNA1, LRP5, EXT1, IDH2, DHFR, CD68, IL2, ATG5, AURKB, CDKN2B, ACP5, RAD51, PLK1, XIAP,
EIF2AK3, IL1B, IHH, LEF1, SIRT1, MSN, SKP2, FUS, HRAS, HDAC9, KLF4, CXCL8, ZEB2, HMGA2, GNAS, SOX4, MAP1LC3B, ABL1, SHH, SOST, TP53BP1, PDCD1, CCND3, CCND2, WNT3A,
SMAD2, PAX7, CDC5L, PTGS2, CCN2, FASLG, WNT5A, WEE1, PHLDA2, HSPA4, PXN, PRKDC, MMP14, CD47, PTCH1, CD163, ABCC1, LATS1, DNMT1, DICER1, BMI1, LOX, CSF1, E2F3, SMAD3,
COMMD3-BMI1, HGF, NOTCH2, BCL2L11, GLI2, TNFRSF10B, ALK, FGF18, SQSTM1, FGF5, EPHA2, SNRNP25, AXL, BMP4, WNT1, RPS19, FGF4, DHFR2, RET, NRSN2, FLT1, WT1, IL11RA, FOXO3, SLC19A1,
AURKA, FGF9, FGF7, TOP2A, FGF6, CSF1R, JAG1, ALDH1A1, FGF3, LAG3, CDKN1B, TERF1, DNTT, PTGDR, SMARCB1, IL10, FGF22, RAD50, FGF16, ANXA8, CREB1, PPARG, FGF17, FGF8, INS,
FGF20, METTL3, FOSL1, SMAD4, NRAS, SETD2, FGF10, PKM, CGREF1, CCN3, AXIN1, EP300, CREB3L1, SSX2B, NCOA2, MTAP, FGF13, PDGFB, NKX2-2, ENO2, CDC42, SLC2A1, MAPK7, RPL5, ELAVL1,
IGFBP3, EPAS1, MAPK8, MMP1, EGR1, MAPK1, CSF2, HDAC1, MAP2K1, H2AX, ITGB1, CDH17, CTAG1B, EXT2, ERCC2, LDHA, APAF1, RPL11, RECQL, FLI1, PDCD1LG2, RPS24, RHD, RAB22A, THY1,
THBS1, COL2A1, LATS2, TNFRSF11A, LRP6, FGFR3, CCL2, HSPA5, CDKN3, TNFSF10, DUX4, TIMP2, FRS2, FBXW7, NFKBIA, CALD1, ENG, SP1, FOSB, MMP7, MMP3, IGF2R, GADD45A, MTDH, ERCC1,
YY1, ERBB4, RUNX1, DROSHA, VEGFC, BRD4, MCAM, CD63, PLAAT3, PDPN, AR, SMARCA4, VCL, HK2, ATG7, FLT4, ULK1, NCAM1, TGFB2, TOP3A, KAT2B, H2BC21, COL18A1, TMC6, AKT2,
KLRK1, IL11, AXIN2, KDM1A, NFATC2, FOSL2, FGFR2, BTRC, FOXP3, E2F2, DNAH8, PLAU, TSC2, HSPB1, PMAIP1, RAD52, IDO1, HSPB3, CASP7, HIPK3, BLM, RPL35A, EIF4E, CD24, YBX1,
RECQL5, TIMP1, SLCO6A1, CD28, FLT3, IGF2BP1, STC2, TLE1, HDAC4, NGFR, CDC25C, POSTN, ROCK2, EPCAM, ANKIB1, XRCC6, TIMP3, PLXDC1, BMP7, MAP3K5, MSH2, WNT10B, HSPB2, CDC25A, GPX4,
IFNA1, VIM, CAV1, E2F5, PROSER2, CDK14, GZMB, CD19, ACAN, CDC20, CD80, PDCD4, ERBB3, CCL5, HMGB1, CD9, ATG12, TRPS1, ITGAM, RECK, RELA, EVI2B, HIC1, ALKBH5, CREB3L4,
CFL1, DNMT3A, STAT1, PGK1, ICAM1, TGFBR2, SYP, TNFRSF10A, ALPI, ETV1, S100A4, CD86, POTEF, RUNX3, ALPG, CREB3, RASSF1, SMAD7, TNFRSF1A, DLX5, COL1A2, IL1A, GID4, WWC1, NFATC1,
ANXA2, ERCC4, USP7, MYB, NFIB, STK11, ITCH, PHGDH, ALCAM, SSX4B, BMP6, RPS17, DKK3, PRKCA, SSX4, CALR, SFRP2, RPS26, TINF2, TNKS, USP1, YTHDF2, PGR, PATZ1, DNMT3B,
TFE3, EIF4EBP1, BBC3, EXO1, SDHB, ABCC2, CFL2, NES, BIRC2, CA9, IL15, ATF4, FAS, USP22, CSF3, TEAD1, JAG2, ALPP, LMNB1, PANX3, DLL1, SOX10, SACK1H, NOTCH3, CANX,
AKT3, CUL1, MSH6, FANCA, RBBP8, GDF2, STMN1, PRKACB, ETS1, IGF2BP2, FANCD2, MLH1, STN1, CD81, IL4, MRC1, ERLEC1, AMOT, DKK2, PALB2, TIGIT, TNFRSF9, PPM1D, GRB2, CCNG1,
KAT2A, METTL14, CFLAR, NKD2, SEL1L, STAT6, ITGAV, SIRPA, RPS10, SUZ12, PLAUR, IGFBP5, CALN1, ETS2, WTAP, XRCC5, SLX4IP, ABCC3, H2AC20, HEATR3, WNT7B, GSTP1, CLEC1B, ZNF687, PRKACA,
H2AC18, HDGF, VCAM1, ID1, MAGEA4, TNKS2, FEN1, TGFA, IGF2BP3, CACYBP, TRIM14, NPM1, NT5E, MAML3, FOLR1, G3BP1, GLB1, DIABLO, SMARCAL1, GPNMB, URGCP, TGFBR1, NCOR1, CXCL10, PRIM1,
LUM, HNRNPK, MAGEA1, STUB1, FOLR2, WWTR1, MAP1A, TRIM7, RPS6KA3, DDIT3, SMO, RPTOR, XPO5, MUC1, FASN, MEF2C, ATR, KDM4A, RPS6, LIMK1, MAP2K4, HSP90B1, PRKACG, SRSF1, RAF1,
RBPJ, TCF4, KCNH1, BIRC3, CXCL1, PRAME, VTN, MDC1, GJA1, SRY, SUFU, GALNT14, CTDSP2, ETV6, TYMS, NFE2L2, STAT5A, HDAC2, CDK7, LRRC15, MUC4, FGFR4, SERPINE1, MITF, ESR2,
JAK1, TLR4, HIPK2, LGALS9, ILK, PTN, SEMA4D, CTBP1, DCN, KMT2A, RCHY1, CD247, NOG, STAG2, PTPN11, CSNK1A1, SEMA6D, ETV4, RAB3D, PMS2, STAT5B, SLX4, MYH14, IFNA2, SKP1,
FGF1, RICTOR, HNRNPA2B1, HDAC6, NDRG1, SFRP1, MACC1, FKBP11, HOXA9, GFAP, BNIP3, LIN28B, DGCR8, FADD, XPO1, RAB14, RPS6KA1, FGF23, CD40, DLL4, COL5A2, ATF6, ASPSCR1, MAGEA3, ECT2,
TRAF6, S100A6, SAV1, MEPE, RBM15, CALM3, APBB1IP, SS18, PDGFA, CD74, REL, CTNNBIP1, YWHAZ, FDPS, ITGA6, IFNB1, MGMT, CBX4, TK2, FTO, TFEB, DVL2, CCNE2, SOCS3, RPA2,
DEPTOR, KRT7, HMBOX1, TOP2B, IL6R, CDK9, CDC6, ARNT, CTCF, TFRC, NTRK3, KLF2, MME, SMARCA2, PLG, LMNA, PRF1, EIF4A1, ALDOA, TOM1L2, ATG4B, CRP, CALML4, RARA, ENO1,
OSM, CALML3, CALML5, KLF10, NELL1, DVL1, PDPK1, TNFRSF4, E2F4, TSG101, HPRT1, IL18, PPARGC1A, LOC112694756, LIF, ARG1, CD1C, ANO1, CALML6, MMP16, FCGR3A, CCR2, CCR5, IRS1, IKBKB,
GLS, YTHDF1, MRC2, TRAT1, TIAM1, TSR2, DDX5, XRCC1, ERV3-1, CEACAM5, HES1, XPA, TNFRSF8, ERVFRD-1, FOXC2, H4C6, XRCC4, ATF3, TGFB3, DLK1, ARID1A, HMGN5, PIWIL1, NEK2, KRT5,
PAX6, PTTG1, BHLHE41, CTSS, SHC1, HLA-A, MTA1, COLGALT2, CREBBP, ERVW-1, ASPN, KLK3, GATA1, IFITM5, APC, FOLH1, HMOX1, PTBP1, LARP4, CDK8, YTHDF3, B2M, MCM10, MBTD1, MYCL,
EDN1, SIX1, JUND, CD33, SUMO1, DUSP1, HEY2, SOS1, ATG14, TBP, TBL1X, LIFR, BGN, CCN6, FLII, NME1, TEK, INSR, DOCK5, IL17A, CDK19, CCN4, NOTCH4, LIN28A, FCGR3B,
RB1CC1, MKI67, HDAC3, PRKAR1A, SOX5, CCL18, CXCR1, LOXL2, ANGPTL4, KDM4B, SLC7A11, CSPG4, YTHDC1, GPT, CXCL5, CCR7, TOP1, VIRMA, WNT6, TYR, CAMTA1, HOXB2, RPS28, POT1, SDC1,
CEBPA, TCF12, PIWIL4, RASSF6, FOXA1, NOB1, RELB, DDX10, SLC1A5, RAD21, RHOC, BCAR1, CDKN2C, BUB1, GZMA, DIRAS3, VCP, XRCC3, HSPA1B, KLF12, SMARCA5, CXCR3, ALOX5AP, ABCA5, WSB1,
CDC45, UBAP2, ATAD2, CXCR2, LGALS3, TCF7L2, ERN1, DKK4, TET1, TOMM20, CUL4B, CXCL9, GFRA1, H3C6, SENP1, H3C3, TJP1, PLEK, HOXA13, SOD2, NHP2, TPR, DHX9, KANSL3, FOLR3,
SCAI, PDK1, LAMP1, CIB1, CHUK, FHIT, BARD1, DDX24, DKC1, CDKN1C, BMPR2, PIK3R1, SPHK1, BMP1, XBP1, KITLG, L1CAM, UBE2I, SST, CYP3A4, EIF2AK2, MTHFR, EFNA1, MAML2, BMP3,
ITGB3, FZD7, UHRF1, SDHA, BCR, PCOLCE, EPB41, HHLA2, LMNB2, MUTYH, ATG3, KCNMB4, BIK, PLEK2, RMI1, HSPA8, MATN4, TXN, PLK4, WDR5, PFKFB3, P4HA1, VEGFB, FCGR1A, SLC2A3,
ROR2, ATG13, FDX1, VGLL2, TYRO3, CD40LG, RPL26, IZUMO1R, ATG2B, H4C7, PDGFC, KRT8, ATP6V0D1, METTL16, MAF, MAML1, CBX3, LGALS4, EDEM1, NUCLEOLIN, HNRNPC, TPM1, SRGN, FXYD6-FXYD2, CGAS,
WWP1, EFNB2, RUVBL1, DLL3, NR4A3, PLK2, MSX2, TNFRSF21, MAT2A, KIF4A, CXCL14, SCUBE3, TSPAN31, IRF2BP2, IDO2, GSN, LIMK2, GLS2, COL13A1, AKAP12, ING4, RASA1, CD248, SFN, RAB23,
RPS3, ITGA2, VWF, COPS5, FXYD6, DNA2, PRRX1, WNT5B, EIF2S1, CLU, COL6A3, MAP1S, MAP1LC3A, PAK4, DCAF1, ARG2, EBF2, ESRRA, MAP1B, AHSA1, PRMT5, ITGAX, ZNF678, BAMBI, PER2,
NKX3-1, TRIM66, MIF, CD70, ARHGAP44, PGAM4, LRP1, FOXO4, CCNC, TLN1, TACC3, ANGPT2, ATG4A, FAU, DDX53, RNF4, BTK, MSR1, CHMP2A, MUS81, ANXA1, NEDD4, UHRF2, SP3, SMURF1,
SETDB1, CADM1, MICB, SIRT6, IL7, BUB3, CDC25B, AFP, TNFRSF14, TYROBP, FOXF1, PERP, SLC3A2, RPS15A, MYBL2, CASP2, IMPDH2, FANCI, WNT2B, FZD9, TNFSF9, CTRL, SLC16A3, COL10A1, CREB3L2,
RBX1, RHOB, ZBTB7A, SMAD5, ANPEP, DUSP12, TAC4, HUWE1, ADA, NSD2, FSCN1, TCF7, FZD1, PAEP, C1QB, TRA2B, PSMD5, ARRB2, HMGCR, NRP1, IL13, HNRNPD, CD3D, KAT5, TGIF2,
ZNRF3, CAPN6, AGPAT2, TWIST2, CDH5, HOXA10, MSH3, PTK2B, KMT2D, RBM34, CCN5, RPS27, BCL2L2, LAIR1, PAX5, KEAP1, AKT1S1, RRM2, CASP1, CDK5, EFNB1, ANG, SUMO2, PLAAT4, TERF2,
TP53I3, NFKB2, FOXP1, SIAH1, LIMA1, CD1A, LYN, RPS6KB2, NGF, CTAG2, CD1E, IL3, GPC1, BIRC6, WNT11, CTSB, PHLDA1, MSLN, RCC1, ZUP1, CLSTN2, GATA3, CBFA2T3, S100A11, BANF1,
PFKFB2, CD1B, ULBP2, IL34, PTTG2, RPS29, MT1E, CUL4A, PAK5, CTBP2, CYP19A1, SIK2, CREBZF
